microRNA set: carbonate dehydratase activity (GO:0004089)
Species: Homo sapiens
Database: miEAA, GO Annotations indirect mature

microRNAs (79):
hsa-let-7b-5p hsa-let-7e-5p hsa-miR-1-3p hsa-miR-103a-3p hsa-miR-103b hsa-miR-124-3p hsa-miR-1262 hsa-miR-1277-5p hsa-miR-1292-3p hsa-miR-132-3p hsa-miR-134-5p hsa-miR-142-3p hsa-miR-16-5p hsa-miR-18a-5p hsa-miR-18b-5p hsa-miR-190a-3p hsa-miR-192-5p hsa-miR-1972 hsa-miR-19b-3p hsa-miR-20a-3p hsa-miR-217-5p hsa-miR-2277-3p hsa-miR-2355-3p hsa-miR-23b-3p hsa-miR-26a-5p
hsa-miR-26b-5p hsa-miR-3118 hsa-miR-3164 hsa-miR-329-5p hsa-miR-335-5p hsa-miR-3614-5p hsa-miR-3672 hsa-miR-374b-5p hsa-miR-3924 hsa-miR-3940-3p hsa-miR-4252 hsa-miR-4433a-3p hsa-miR-4433b-5p hsa-miR-455-3p hsa-miR-4646-3p hsa-miR-4662a-5p hsa-miR-4701-3p hsa-miR-4735-3p hsa-miR-4755-3p hsa-miR-4768-3p hsa-miR-4786-5p hsa-miR-4793-3p hsa-miR-4797-5p hsa-miR-501-3p hsa-miR-5011-5p
hsa-miR-502-3p hsa-miR-508-5p hsa-miR-542-3p hsa-miR-548m hsa-miR-5586-3p hsa-miR-5694 hsa-miR-593-5p hsa-miR-6499-3p hsa-miR-6500-3p hsa-miR-6512-3p hsa-miR-6516-5p hsa-miR-661 hsa-miR-6720-5p hsa-miR-6736-5p hsa-miR-6742-3p hsa-miR-6776-5p hsa-miR-6807-3p hsa-miR-6807-5p hsa-miR-6820-3p hsa-miR-6849-3p hsa-miR-6864-3p hsa-miR-759 hsa-miR-766-3p hsa-miR-7703 hsa-miR-873-3p
hsa-miR-9-5p hsa-miR-92a-3p hsa-miR-98-5p hsa-miR-99b-3p
